Cell type: Neutrophils, Immune_plus
Species: Homo sapiens
Database: ScType database
Tissue: Immune_plus

Expressed markers (29):
- CXCL8 (C-X-C motif chemokine ligand 8)
- S100A9 (S100 calcium binding protein A9)
- ANXA3 (annexin A3)
- GCA (grancalcin)
- MMP9 (matrix metallopeptidase 9)
- CHI3L1 (chitinase 3 like 1)
- S100A8 (S100 calcium binding protein A8)
- CEACAM8 (CEA cell adhesion molecule 8)
- LYZ (lysozyme)
- FUT4 (fucosyltransferase 4)
- AZU1 (azurocidin 1)
- CXCL1 (C-X-C motif chemokine ligand 1)
- Chil3
- LTF (lactotransferrin)
- PRTN3 (proteinase 3)
- ELANE (elastase, neutrophil expressed)
- CXCR2 (C-X-C motif chemokine receptor 2)
- C4BPA (complement component 4 binding protein alpha)
- MPO (myeloperoxidase)
- MNDA (myeloid cell nuclear differentiation antigen)
- ITGAM (integrin subunit alpha M)
- BPI (bactericidal permeability increasing protein)
- CAMP (cathelicidin antimicrobial peptide)
- BTNL3 (butyrophilin like 3)
- PI3 (peptidase inhibitor 3)
- Ngp
- CD24 (CD24 molecule)
- TGM3 (transglutaminase 3)
- FCGR3B (Fc gamma receptor IIIb)
